# Ala-tRNA(Thr) deacylase activity

Organism: Sus scrofa
Source: Gene Ontology annotations
Aspect: molecular function
Evidence codes: IEA electronic annotation

Catalysis of the reaction: L-alanyl-tRNA(Thr) + H2O = tRNA(Thr) + L-alanine + H+.

Genes annotated directly (1):
- DTD2 (D-aminoacyl-tRNA deacylase 2): enables, IEA

Identifier: GO:0106105
Synonyms: L-alanyl-tRNA(Thr) deacylase
Parent terms: is a aminoacyl-tRNA deacylase activity
